Organism: Mus musculus
Source: miEAA, GO Annotations indirect mature

microRNAs (30):
mmu-miR-466l-5p, mmu-miR-152-3p, mmu-miR-34b-5p, mmu-miR-433-3p, mmu-miR-9-5p, mmu-miR-362-3p, mmu-miR-128-3p, mmu-miR-26a-5p, mmu-miR-1199-5p, mmu-miR-466k, mmu-miR-696, mmu-miR-681, mmu-miR-1897-5p, mmu-miR-155-3p, mmu-miR-467f, mmu-miR-329-3p, mmu-miR-466i-5p, mmu-miR-466i-3p, mmu-miR-1958, mmu-miR-466f-3p, mmu-miR-148b-3p, mmu-miR-340-5p, mmu-miR-466f, mmu-miR-466q, mmu-miR-672-3p,
mmu-miR-466d-5p, mmu-miR-148a-3p, mmu-miR-669c-3p, mmu-miR-574-3p, mmu-let-7b-5p

microRNA set: proteasome complex (GO:0000502)
